Organism: Mus musculus
Source: miEAA, miRPathDB GO Biological process mature

microRNAs (2):
- mmu-miR-664-3p
- mmu-miR-503-5p

microRNA set: regulation of systemic arterial blood pressure
